proteasome core complex assembly
Macaca mulatta, Gene Ontology annotations

The aggregation, arrangement and bonding together of a mature, active 20S proteasome core particle complex that does not contain any regulatory particles.

Identifier: GO:0080129
Synonyms: 20S proteasome assembly
Parent terms: is a proteasome assembly
Aspect: biological process
Evidence codes: IBA biological aspect of ancestor; IEA electronic annotation

Genes annotated directly (1):
- PSMG1 (proteasome assembly chaperone 1): involved in, IBA; IEA
